Disease: Legionnaires' disease
Species: Xenopus laevis
Database: Alliance of Genome Resources disease annotations
Description: A legionellosis that is characterized by severe form of infection producing pneumonia. Symptoms include fever, chills, and cough.
Identifier: DOID:10457
Synonyms: infection by Legionella pneumophilia; legionella; legionella pneumonia; Legionella pneumophila Infection; Legionella pneumophila Infections; legionnaire's disease
Parent terms: is a legionellosis; is a bacterial pneumonia
Evidence codes: IEA electronic annotation

Associated genes (4):
- ada.L (adenosine deaminase L homeolog): marker via orthology, IEA based on ADA (Hsa)
- ada.S (adenosine deaminase S homeolog): marker via orthology, IEA based on ADA (Hsa)
- mbl2.L (mannose binding lectin 2 L homeolog): marker via orthology, IEA based on MBL2 (Hsa)
- ada.2.S (adenosine deaminase, gene 2 S homeolog): marker via orthology, IEA based on ADA (Hsa)
